Organism: Homo sapiens
Source: Harmonizome dataset DisGeNET Gene-Disease Associations
Set type: disease
Association: gene-disease associations curated from genetic association studies
Measurement: genetic association by data aggregation from genome-wide association and other genetic association studies

Genes (13):
- BRCA2 (BRCA2 DNA repair associated)
- CD247 (CD247 molecule)
- CD3D (CD3 delta subunit of T-cell receptor complex)
- CD3E (CD3 epsilon subunit of T-cell receptor complex)
- CDKN2A (cyclin dependent kinase inhibitor 2A)
- EZH2 (enhancer of zeste 2 polycomb repressive complex 2 subunit)
- MSH6 (mutS homolog 6)
- MUC6 (mucin 6, oligomeric mucus/gel-forming (gene/pseudogene))
- PMS2 (PMS1 homolog 2, mismatch repair system component)
- PTGS2 (prostaglandin-endoperoxide synthase 2)
- TP53 (tumor protein p53)
- VEGFA (vascular endothelial growth factor A)
- ZAP70 (zeta chain of T cell receptor associated protein kinase 70)

Set: Endocervical Adenocarcinoma
Link: https://www.disgenet.org/browser/0/1/0/C1263762
